ZHX1 (zinc fingers and homeoboxes 1)
Homo sapiens, ChEA3 tissue library, muscle

Content: genes co-expressed with the factor in samples of this tissue

Co-expressed genes (300):
TAF2, FAM171B, UTP23, GAGE2A, GAGE1, XAGE1A, DSCR8, CTAG1B, CTAG1A, DSCR4, CIMIP2A, HORMAD1, PTMAP3, XAGE1B, RP11-522B15.6, MAGEA6, CT45A2, LHFPL3, MED15P1, PRAME, CXorf49, CXorf49B, RP11-124D9.1, MESTP4, RP11-494M8.1,
MAGEA11, VAX1, RPL7AP58, AC103563.3, TLL2, XRCC6P4, HNRNPA1P2, RP11-156F23.2, CTAG2, RP11-386G11.11, CEACAM21, HYCC1, GAGE12J, RBBP4P4, SNX18P14, HMGB1P13, RPL13P, ACTG1P15, UBE2MP1, HNRNPA3P14, RPS11P7, AC004129.9, EEF1A1P33, HNRNPA1P65, CT45A6,
SPATA6, EIF2S2P2, DOCK10, CT45A8, HNRNPA1P39, NKX6-3, NPM1P31, RBBP4P5, NXF2, HNRNPA1P30, NF1P4, RPSAP61, UTP20, PRKD3, RP11-159H22.1, RP11-402P6.12, RP11-956J14.2, TBC1D31, RP11-669B18.1, RPS3AP9, RPL36A-HNRNPH2, PABPC1P10, EDN3, HNRNPA3P3, AC074121.4,
WDR3, RP11-433A19.2, RP11-533F5.2, MTBP, CT45A1, SETSIP, KLRC2, RP11-164H5.1, HNRNPA1P22, RP11-561N12.2, HNRNPA3P4, TUFMP1, MESTP3, MED15P6, MAGEA10, CT45A5, HNRNPA1P18, RPS3AP52, HNRNPA1P38, MSTN, HNRNPA1P64, CFL1P2, RP11-307P22.1, RP11-141P6.1, HMGN1P36,
AC009961.2, RP3-347M6.2, RPS2P35, KLRC3, MAP2, CTD-2033A16.2, CYRIB, AC073310.4, AC073900.4, CEBPZ, RPL23AP63, RP11-140L24.4, PHB1P18, RP11-405A12.1, AC073464.11, PHF14, AL022344.2, CTD-2013N17.1, MAP2K1P1, ANKRD26P1, HNRNPA1P51, SETP16, CWC22, PPP1R11P1, AC007325.3,
AC023491.1, RP11-941H19.2, EIF4A1P5, AC073610.5, EIF4A2P4, HNRNPA3P6, PPIAP31, NF1P8, RP11-584P21.4, RP11-655B23.1, NOP56P3, RP11-312J18.5, RP3-486D24.1, NXPH1, CT45A9, PUS7, AC109815.2, OR8G3, XRCC6P3, SLC25A5P3, RP11-444J21.2, HNRNPA1P9, SKA2P1, CYP51A1P1, HNRNPA1P5,
KMT5AP1, RP11-312J18.3, MAGEA12, CBX3P1, RP5-1100H13.3, PTTG3P, ACTBP9, TUBA3E, NOL8, CNOT9, TUBBP6, PPEF1, RPL10P5, FKBP4P1, TRIP12, RP11-760D2.10, H2AC1, AHCTF1, RP11-325P15.2, RP11-589F5.4, YWHAZP2, RP11-9L18.2, RP11-79L9.2, HNRNPA1P28, ASS1P9,
CKS1BP6, RP4-595K12.1, RP11-752G15.4, RP11-745A24.2, PTMAP2, GS1-21A4.2, EIF5AP2, RPL5P3, NAP1L4P3, RP11-134K13.2, HNRNPKP4, RP11-452G18.1, MAGEA3, NPM1P39, ZNF484, EEF1A1P13, HNRNPA3P5, YBX1P6, RP11-537H15.4, NAA15, EEF1AKMT2, RPS4XP8, GTF2IP6, TTC17, RP11-419M24.5,
AC103563.2, MAGEA2B, MTND5P30, TSEN15P1, PBX2P1, HNRNPA1P55, PAICSP3, DSCC1, RPL14P3, SLC25A5P2, HNRNPA1P52, EIF2S3B, RNF212, GLRXP1, RP11-402J6.3, RPL29P7, FOXN2, RAC1P4, CT45A3, GMFB, WDR75, WDR12, RP11-193H5.2, MAGEA5P, AK6P2,
SCN9A, EIF4A1P7, EIF2S2P5, ACTBP11, PSMB7P1, HSPD1P7, HNRNPA1P56, KRIT1, UBE2SP1, RPL17P26, ZZZ3, RBBP4P3, CSAG4, RP5-1106E3.1, ZNF736P6Y, RP11-267D19.2, NPM1P35, RP11-344N17.6, RPL5P5, MAK16, ERCC6L2, HNRNPA1P71, AC078899.1, NBN, EIF4A1P3,
NF1P6, CCT5P2, PHB1P8, RP11-6K23.1, PDZD8, EFR3A, RPEL1, RAC1P2, INVS, RPS2P2, ASAP1, CCDC18, MAGEA2, NF1P7, ATF2, NPM1P41, RPL5P27, EIF4A1P4, RNF168, CNOT7P2, AC002069.5, SMC6, HSPA8P11, ATAD2, NCAPD2P1,
RPL12P38, VAV3, MED15P7, ST13P4, IGHVIII-38-1, LIN7C, HNRNPCP9, PDS5A, SUPT16HP1, CNTRL, SP3P, ZYG11A, QSER1, PIKFYVE, HNRNPA1P17, HNRNPA1P23, GON4L, SETP4, KCNG3, NBPF4, CD47, NUS1P3, PPIAP11, ZNF510, ST13P2
